Organism: Mus musculus
Source: Mouse Genome Informatics, Mammalian Phenotype annotations of single-gene genotypes

Genes whose perturbation gives this phenotype (14):
- Cldn16 (claudin 16): Cldn16<tm1.1Dmu>/Cldn16<tm1.1Dmu> PMID:20147368
- Cyp24a1 (cytochrome P450, family 24, subfamily a, polypeptide 1): Cyp24a1<tm1Star>/Cyp24a1<tm1Star> PMID:10875271
- Cyp27a1 (cytochrome P450, family 27, subfamily a, polypeptide 1): Cyp27a1<tm1Elt>/Cyp27a1<tm1Elt> PMID:24019477
- Cyp2r1 (cytochrome P450, family 2, subfamily r, polypeptide 1): Cyp2r1<tm1(KOMP)Vlcg>/Cyp2r1<tm1(KOMP)Vlcg> PMID:24019477; Cyp2r1<tm1(KOMP)Vlcg>/Cyp2r1<+> PMID:24019477
- Fgf23 (fibroblast growth factor 23): Fgf23<tm1Tyam>/Fgf23<tm1Tyam> PMID:14966565; Fgf23<tm1Sliu>/Fgf23<tm1Sliu> PMID:16449303; Fgf23<tm1.1Kew>/Fgf23<tm1.1Kew> PMID:22006328
- Galnt3 (polypeptide N-acetylgalactosaminyltransferase 3): Galnt3<tm1Mjec>/Galnt3<tm1Mjec> PMID:19213845
- Gc (vitamin D binding protein): Gc<tm1Nec>/Gc<tm1Nec> PMID:9916136
- Kl (klotho): Kl<tm1Yin>/Kl<tm1Yin> PMID:14528024
- Phex (phosphate regulating endopeptidase homolog, X-linked): Phex<Hyp>/Y PMID:16449303
- Slc34a1 (solute carrier family 34 (sodium phosphate), member 1): Slc34a1<tm1Hten>/Slc34a1<tm1Hten> PMID:9560283; Slc34a1<tm1Hten>/Slc34a1<tm1Hten> PMID:19570882
- Slc34a2 (solute carrier family 34 (sodium phosphate), member 2): Slc34a2<tm1Sega>/Slc34a2<+> PMID:21816756
- Slc34a3 (solute carrier family 34 (sodium phosphate), member 3): Slc34a3<tm1Kimi>/Slc34a3<tm1Kimi> PMID:19056871
- Trpv5 (transient receptor potential cation channel, subfamily V, member 5): Trpv5<tm1Bind>/Trpv5<tm1Bind> PMID:14679186; Trpv5<Hcalc1>/Trpv5<Hcalc1> PMID:23383183
- Vdr (vitamin D (1,25-dihydroxyvitamin D3) receptor): Vdr<tm1Ska>/Vdr<tm1Ska> PMID:9241280; Vdr<tm1.1Gcm>/Vdr<tm1.1Gcm> PMID:14584880; Vdr<tm1Tyam>/Vdr<tm1Tyam> PMID:15998839; 3 more

Further genes annotated to more specific terms (3):
Abcb4, Tcirg1, Snx10

Phenotype: abnormal vitamin D level
any anomaly in the concentration of vitamin D, any of a group of related, fat-soluble compounds that are derived from delta-5,7 steroids and play a central role in calcium metabolism; specific forms of vitamin D include calciferol (ergocalciferol; vitamin D2) and cholecalciferol (calciol; vitamin D3)
Identifier: MP:0011228
Parent terms: is a abnormal fat-soluble vitamin level; is a abnormal sterol level
Child terms with annotated genes: decreased vitamin D level (4); increased vitamin D level (3)
